Organism: Homo sapiens
Source: Harmonizome dataset GO Biological Process Annotations 2015
Set type: biological process

Genes (15):
- MNAT1 (MNAT1 component of CDK activating kinase)
- MECP2 (methyl-CpG binding protein 2)
- HYDIN (HYDIN axonemal central pair apparatus protein)
- KIF27 (kinesin family member 27)
- ULK4 (unc-51 like kinase 4)
- RAPGEF2 (Rap guanine nucleotide exchange factor 2)
- TTC21B (tetratricopeptide repeat domain 21B)
- CELSR2 (cadherin EGF LAG seven-pass G-type receptor 2)
- NME5 (NME/NM23 family member 5)
- SEMA6D (semaphorin 6D)
- KIF7 (kinesin family member 7)
- ODAD2 (outer dynein arm docking complex subunit 2)
- AK8 (adenylate kinase 8)
- ANP32B (acidic nuclear phosphoprotein 32 family member B)
- MBOAT7 (membrane bound acylglycerophosphatidylinositol O-acyltransferase MBOAT7)

Gene set: ventricular system development
The process whose specific outcome is the progression of the brain ventricular system over time, from its formation to the mature structure. The brain ventricular system consists of four communicating cavities within the brain that are continuous with the central canal of the spinal cord. These cavities include two lateral ventricles, the third ventricle and the fourth ventricle. Cerebrospinal fluid fills the ventricles and is produced by the choroid plexus. (Gene Ontology, GO_0021591)
Link: http://amigo.geneontology.org/amigo/term/GO:0021591
